chitin biosynthetic process
Nakaseomyces glabratus CBS 138, Gene Ontology annotations

The chemical reactions and pathways resulting in the formation of chitin, a linear polysaccharide consisting of beta-(1->4)-linked N-acetyl-D-glucosamine residues.

Identifier: GO:0006031
Synonyms: beta-1,4-linked N-acetylglucosamine biosynthesis; beta-1,4-linked N-acetylglucosamine biosynthetic process; chitin anabolism; chitin biosynthesis; chitin formation; chitin synthesis
Parent terms: is a aminoglycan biosynthetic process; is a chitin metabolic process; is a glucosamine-containing compound biosynthetic process
Aspect: biological process
Evidence codes: IEA electronic annotation

Genes annotated directly (1):
- CAGL0J11506g: acts upstream of or within, IEA
